GDP-mannose transmembrane transporter activity
Aspergillus nidulans FGSC A4, Gene Ontology annotations

Enables the transfer of a GDP-mannose from one side of a membrane to the other. GDP-mannose is a substance composed of mannose in glycosidic linkage with guanosine diphosphate.

Identifier: GO:0005458
Parent terms: is a purine nucleotide-sugar transmembrane transporter activity
Aspect: molecular function
Evidence codes: IBA biological aspect of ancestor

Genes annotated directly (2):
- gmt2: enables, IBA
- gmt1: enables, IBA
